Sorex cinereus: curated Gene Ontology annotations
Source: UniProt-GOA
Evidence codes: ISS sequence or structural similarity

mitochondrial inner membrane (cellular component, GO:0005743)
- MT-CYB (Cytochrome b): located in, ISS
